Therapeutic Target Database, successful target

Drugs by highest clinical status
Approved: Methylergonovine (antagonist); Fenoldopam (agonist); Pergolide (modulator); Phenyltoloxamine (inhibitor)
Phase 3: Ecopipam (modulator); Zicronapine (modulator)
Phase 2: DAS-431 (agonist)
Phase 1/2: Dihydrexidine (inhibitor)
Phase 1: Lu AF28996
Discontinued in Phase 2: ZELANDOPAM HYDROCHLORIDE (antagonist); ADROGOLIDE HYDROCHLORIDE (agonist); ADX-10061 (antagonist); BAM-1110 (modulator); CY-208243 (agonist)
Discontinued in Phase 1: Odapipam (antagonist); BTS-73947 (antagonist); Berupipam (antagonist); SDZ-GLC-756 (modulator)
Preclinical: BSF-78438 (binder)
Terminated: CEE-03-320 (modulator); SKF-81297 (modulator); SDZ-PSD-958 (modulator); A-69024 (modulator); SKF 38393 (modulator); A 77636 (modulator); NNC-22-0031 (modulator); Org-10490 (modulator); A-68930 (modulator); BIMG80 (modulator)
Investigative: (R,S)-homoaromaline hydrochloride (inhibitor); 5-(2-Amino-ethyl)-2-chloro-phenol hydrobromide (inhibitor); 6-(2-Amino-ethyl)-biphenyl-2,3,4'-triol (inhibitor); 1-Aminomethyl-3-phenyl-isochroman-5,6-diol (inhibitor); 6-(2-Dipropylamino-ethyl)-biphenyl-2,3-diol (inhibitor); 6-(2-Amino-ethyl)-biphenyl-2,3-diol (inhibitor); 1,2,3,7,12,12a-hexahydro-1-aza-pleiaden-5-ol (inhibitor); MELOSMINE (inhibitor); SKF-83959 (agonist); SCH-23390 (antagonist); TEPA (possesses cytotoxic activity) (inhibitor); 9-Aminomethyl-9H-fluorene-2,5,6-triol (inhibitor); SCH-12679 (inhibitor); 6-(2-Dipropylamino-ethyl)-biphenyl-2,3,4'-triol (inhibitor); SKF-75670 (agonist); 9-Aminomethyl-9H-fluorene-3,4-diol (inhibitor); 11-Butyryloxy-N-n-propylnoraporphine (inhibitor); GLAUCINE (inhibitor); (R)-11-Amino-2-methoxyaporphine (inhibitor); 2-{[R-(-)-Apomorphine-2'-oxy]ethoxy}-ethanol (inhibitor); (+)-(1R,1'S)-berbamunine hydrochloride (inhibitor); (S)-BULBOCAPNINE (inhibitor); (R)-(-)-N-ethyl-2-methoxy-11-hydroxynoraporphine (inhibitor); (+)-(1R,1'S)-thaligrisine hydrochloride (inhibitor); PUKATEINE (inhibitor); 1-Aminomethyl-3-cyclohexyl-isochroman-5,6-diol (inhibitor); (R)-(+)-coclaurine (inhibitor); IBZM (inhibitor); 11-valeryloxynoraporphine (inhibitor); (R)-2,11-Diaminoaporphine (inhibitor); 3-Chloroboldine (inhibitor); (S)APOMORPHINE (inhibitor); 2-methoxyapomorphine (inhibitor); (R)-(-)-2-methoxy-11-hydroxyaporphine (inhibitor); NORSTEPHALAGINE (inhibitor); [125I]SCH23982 (antagonist); 2-Methyl-8-phenyl-1,2,3,4-tetrahydro-isoquinoline (inhibitor); 1,2,3,7,12,12a-hexahydro-1-aza-pleiadene-5,6-diol (inhibitor); 11-Propionyloxy-N-n-propylnoraporphine (inhibitor); (R)-(-)-2-methoxy-N-npropylnorapomorphine (inhibitor); 11-Heptanoyloxy-N-n-propylnoraporphine (inhibitor); SK&F-89626 (inhibitor); SKF-83556 (antagonist); 3-Iodoboldine (inhibitor); (R)-(-)-N-propyl-2-methoxy-11-hydroxynoraporphine (inhibitor); (-)-(1S,1'R)-O,O-dimethylgrisbine hydrochloride (inhibitor); SCH-24518 (inhibitor); Ro-21-7767 (inhibitor); 11-Hexanoyloxy-N-n-propylnoraporphine (inhibitor); (S,S)-oxandrine hydrochloride (inhibitor); 1-Aminomethyl-isochroman-5,6-diol (inhibitor); 1,2-Bis-[R-(-)-apomorphine-2'-oxy]ethane (inhibitor); (+)-ADTN (agonist); [R-(-)-Apomorphine-2-yl]-(2'-hydroxy-ethyl)ether (inhibitor); 4-[2-(2-Benzyl-phenoxy)-ethyl]-morpholine (inhibitor); N-(4-Propylaminobutyl)-4-biphenylcarboxamide (inhibitor); (R)-(-)-11-hydroxy-N-n-propylnoraporphine (inhibitor); (R)-(-)-10-methyl-11-hydroxyaporphine (inhibitor); 3,8-dibromoboldine (inhibitor); 3-bromoboldine (inhibitor)
Investigative: MCL-516 (inhibitor); Etoloxamine (inhibitor); N-propylnorapomorphine (agonist); 1-[2-(2-Benzyl-phenoxy)-ethyl]-pyrrolidine (inhibitor); 1-Benzyl-4-(2-ethynyl-pyrrol-1-yl)-piperidine (inhibitor); 1-Benzyl-4-(2-iodo-pyrrol-1-yl)-piperidine (inhibitor); QUINPIROLE (inhibitor); BOLDINE (inhibitor); 1-(4-(1H-pyrazol-1-yl)benzyl)-4-phenylpiperazine (inhibitor); (+)-BUTACLAMOL (inhibitor); N-(4-Dipropylaminobutyl)-4-biphenylcarboxamide (inhibitor); 1-Benzyl-4-(2-oxazol-5-yl-pyrrol-1-yl)-piperidine (inhibitor); 1-Dibenzo[b,f]oxepin-10-yl-4-methyl-piperazine (inhibitor); FALCARINDIOL (inhibitor); 1-[3-(2-Benzyl-phenoxy)-propyl]-pyrrolidine (inhibitor); STEPHOLIDINE (inhibitor); FLUTROLINE (inhibitor); 1-[2-(2-Benzyl-phenoxy)-ethyl]-piperidine (inhibitor); SB-271046 (inhibitor); FLUMEZAPINE (inhibitor); ISOLOXAPINE (inhibitor); ISOCLOZAPINE (inhibitor); (+/-)-nantenine (inhibitor); 4-(4-butylpiperidin-1-yl)-1-o-tolylbutan-1-one (inhibitor)

Function: Dopamine receptor whose activity is mediated by G proteins which activate adenylyl cyclase.
Class: GPCR rhodopsin
Synonyms: D(1A) dopamine receptor
Gene: DRD1
Target: Dopamine D1 receptor (D1R)
